Organism: Homo sapiens
Source: miEAA, NPInter mature

microRNAs (19):
- hsa-miR-30a-3p
- hsa-miR-142-3p
- hsa-miR-30e-3p
- hsa-miR-488-3p
- hsa-miR-155-3p
- hsa-miR-582-3p
- hsa-miR-30c-1-3p
- hsa-miR-30b-3p
- hsa-miR-221-3p
- hsa-miR-149-3p
- hsa-miR-583
- hsa-miR-30d-3p
- hsa-miR-711
- hsa-miR-187-3p
- hsa-miR-4266
- hsa-miR-3144-3p
- hsa-miR-98-5p
- hsa-miR-372-3p
- hsa-miR-222-3p

microRNA set: SOCS1
